Organism: Homo sapiens
Source: Harmonizome dataset PFOCR Pathway Figure Associations 2024
Set type: pathway
Association: protein-pathway associations extracted from figures in published literature
Measurement: association by literature curation

Genes (13):
IL1RAP, CEACAM1, IL6, ZBTB32, UBR2, CEACAM5, TXNIP, CEACAM6, GBP1, VEGFC, IFNG, SAMD9, PMAIP1

Gene set: PMC3175639__F2
Clock-cancer connection in Non-Hodgkin's Lymphoma: a genetic association study and pathway analysis of the circadian gene Cryptochrome 2 (Pathway Figure Optical Character Recognition, )
Study: PMC3175639
Link: https://pfocr.wikipathways.org/figures/PMC3175639__F2.html
